GeneSigDB Published Gene Signatures
Organism: Homo sapiens
Source: Harmonizome
Gene signatures reported in the literature that were derived from analysis of transcriptomic or proteomic data

## 16138077-Table2
Genes: CDH1, CEACAM1, DSC2, DSG2, GJB1, GJB2

## 20028859-TableS3
Genes: MIR103A1, MIR106A, MIR200B, MIR21, MIR30A, MIR623

## 15501955-Table2
Genes: EREG, MYCN, SHH

## 17899370-Table2
Genes: ANKRD1, HSF1, RUNX2, TGFBR1, TPM1

## 16404635-Table3
Genes: DPH1, IFITM1, MRC2, RIMS1

## 20103679-Table3-2
Genes: MKI67, PCNA, PTEN, PTTG1, TOP2A

## 20158880-Table2
Genes: IFT20, POLDIP2, VMA12, TMEM97

## 19266279-TableA
Genes: ERBB2, ESR1, ESR2, PGR

## 20158880-Table3
Genes: IFT20, POLDIP2, SARM1, VMA12, TNFAIP1

## 20103679-Table3-1
Genes: CDH1, EGFR, IGFBP2, MUC1, STC2

